# ZHX3 (zinc fingers and homeoboxes 3)

Organism: Homo sapiens
Source: ChEA3 tissue library, cervix
Content: genes co-expressed with the factor in samples of this tissue

Co-expressed genes (300):
NAV1, NBPF3, FBXW8, NUDT3, PCGF3, FAM168A, CIBAR1, EPB41L5, RP1-152L7.5, RNF32, DYRK2, AGAP6, TTC23, ZNF23, FAR2P2, CBY1, HOXB3, LIMD1, SAPCD1, HMBOX1, ZNF337, KCNIP2, AGAP4, MCCC1, GALNT11,
TMEM178A, RP11-949J7.8, TRIM56, RP11-419C5.2, CNIH3, TULP4, THBS3, RP11-113D6.10, NBPF12, RPL23AP64, SLC68A1, UHRF2P1, AC068279.3, BCRP2, BICD1, KLRA1P, LRRC37A16P, NBPF14, GOLGA2P11, CYP4A11, MARK1, NBPF1, TPTEP1, TTBK2, VXN,
HSD17B6, FGF11, UBE2Q2P2, RP11-496H1.1, R3HDM2, LEMD1, FAM231D, DHX57, PDZK1, RP11-160C18.2, CSNK1G1, HSPA12A, ANKRD18B, NBPF26, RP11-504P24.3, HEATR4, NBPF15, FAM91A1, BP-2189O9.2, PLGLB1, SCG3, AGAP5, RP11-124L9.6, DTX4, PDPR,
ATP2C2, RP11-274B21.2, LRRC37BP1, AGAP10P, GUCY1A2, CECR7, CLEC19A, PTPRK, ZNF550, SPDYE1, CTD-2331H12.8, STX17, HOXA9, MTURN, XX-CR54.1, SCN9A, AC240274.1, SPDYE6, OVCH2, TACR2, PLA2G15, EDN3, LMCD1, SYNJ2BP, MALRD1,
SDHAP1, ERMAP, RAB40A, AP000347.4, CCDC192, CSNK1A1P1, IFT70A, ZC3H6, OVOL1, RAB28P5, PARGP1, RPL7L1P1, TAOK1, RP5-1021I20.4, MMRN2, RP11-353N4.5, RP11-568K15.1, VEPH1, ANKRD6, PFN1P2, SEPTIN14P19, HCG27, AC006116.20, EIF4ENIF1, CACNA1G,
EHBP1, LRRC37A3, BMP4, SERHL2, IFT38, GFOD1, IFT70B, SLC30A5, AQP4, SYT16, ALG1L2, DNM1P51, BMS1P17, NBPF5P, ANKRD20A17P, NLRP3P1, AC243587.1, HMGN2P5, TUNAR, TEX21P, ETNK2, BDNF, ZNF512, KCNIP4, RASA4CP,
KIZ, DNMBP, TRIOBP, ALX3, NPIPB1P, RP11-574K11.31, ZFP90, LRRC37A15P, MALL, RP11-346J10.2, RP11-145E5.5, MRPS31P5, ACSM3, CDC14B, GFOD3P, PCBP2P1, FLG, ATXN7L3B, ENO4, RNF217, C16orf46, PRSS3, LMLN, KDM4A, RPL23AP81,
AGAP9, CCDC180, RP11-611O2.3, C1QTNF9, TET1, AC097374.2, PLN, KCNJ10, ST13P10, TUBBP5, GNRHR, CSPG4P10, ACTG1P3, FAM91A3P, SATB2, FOXA2, NKAPP1, KLHL42, GASK1A, AC009120.3, SPDYE5, RP11-495P10.10, PCBP3, SMURF1, SCAMP1,
RP11-1277A3.2, RPL23AP34, ADAM20, FAM135B, RAB6C-AS1, CLUHP3, HERC2P4, NBPF11, ZNF322, GSTM2, STRIP1, MOCS1, SSUH2, FGD5, CH17-472G23.4, ARK2N, RBM4B, INSL6, ZPR1P1, AC092835.2, PKD1L3, RBFA, SLC5A1, IQCH, SLC71A3P,
RPL23AP87, UPK1A, RP3-454G6.2, OR2A20P, DPY19L4, SPTLC1P1, CTD-2583A14.9, RP11-146B14.1, ADIRF, PZP2P, ENPP7P4, RP11-50E11.2, NUTM2B, CCL27, RFPL1, CSNK2A3, PTPRQ, SPDYE15, RP11-134G8.6, SLC5A8, PRICKLE2, TTC6, CCDC148, GOLGA7B, APOA1,
RFX4, RPS3AP34, POLR1HASP, PDPK2P, TMEM260, KRT18P4, RP5-1173I20.1, BBOF1, ACKR5, CD27, RP11-384K6.6, BLID, HSD3BP5, NUDT7, BMS1P2, ANKRD18EP, GLUD1P3, BP-21264C1.1, GJB4, HNRNPA1P62, ZNF705EP, CA7, RP11-157L3.6, RP11-848P1.9, BPHL,
CLSTN2, WEE2, RP11-119D9.4, MRPS31P4, MYO1H, OR7E13P, RP11-726G1.1, IQSEC3, RP11-453E17.3, STAB2, BMS1P12, RP11-1223D19.2, TSTD3P, RP11-794P6.2, ENPP7P10, RP11-1023L17.1, PARG, ENPP7P1, TEKT4, UPP2, EPN2, TMC3, REP15, HNRNPA1P76, HNRNPCP7
